# metronidazole BOSS

Organism: Homo sapiens
Source: Enrichr library DSigDB
Set type: genes related to a drug: targets, kinase assay hits, perturbation signatures and literature links
Resource: http://tanlab.ucdenver.edu/DSigDB/DSigDBv1.0/

Genes (31):
- RHO (rhodopsin)
- SGCD (sarcoglycan delta)
- OPTN (optineurin)
- BID (BH3 interacting domain death agonist)
- DSC2 (desmocollin 2)
- ALDH1A1 (aldehyde dehydrogenase 1 family member A1)
- POMC (proopiomelanocortin)
- EIF4H (eukaryotic translation initiation factor 4H)
- ATP8A2 (ATPase phospholipid transporting 8A2)
- PRDX5 (peroxiredoxin 5)
- CHRM1 (cholinergic receptor muscarinic 1)
- CYREN (cell cycle regulator of NHEJ)
- MET (MET proto-oncogene, receptor tyrosine kinase)
- IL6 (interleukin 6)
- LTF (lactotransferrin)
- KSR1 (kinase suppressor of ras 1)
- AZI2 (5-azacytidine induced 2)
- SLC7A1 (solute carrier family 7 member 1)
- DRD2 (dopamine receptor D2)
- OPRM1 (opioid receptor mu 1)
- SERPINF2 (serpin family F member 2)
- ALB (albumin)
- TXN (thioredoxin)
- TNF (tumor necrosis factor)
- TRAPPC9 (trafficking protein particle complex subunit 9)
- CYP2C8 (cytochrome P450 family 2 subfamily C member 8)
- BBS9 (Bardet-Biedl syndrome 9)
- EGFR (epidermal growth factor receptor)
- INS (insulin)
- PLXNA3 (plexin A3)
- ATP4A (ATPase H+/K+ transporting subunit alpha)
